Structure: leg disc posterior compartment
Species: Drosophila melanogaster
Database: Alliance of Genome Resources curated wild-type expression
Description: The posterior compartment of a leg disc.
Identifier: FBbt:00059378
Synonyms: ventral thoracic disc posterior compartment
Parent terms: is a imaginal disc posterior compartment; part of leg disc

Genes expressed here (3):
- en (engrailed): (third instar larval stage, in situ reporter) PMID:17901043; (third instar larval stage, in situ reporter) PMID:8166882
- hh (hedgehog): (third instar larval stage, in situ reporter) PMID:8166882; (wandering third instar larval stage, in situ reporter) PMID:1394430
- Ubx (Ultrabithorax): (third instar larval stage, in situ reporter) PMID:10410908
